# identical protein binding (GO:0042802) (part 2 of 2)

Organism: Homo sapiens
Source: miEAA, GO Annotations indirect mature

microRNAs, continued:
hsa-miR-8066 hsa-miR-6855-3p hsa-miR-6857-5p hsa-miR-379-5p hsa-miR-6085 hsa-miR-2861 hsa-miR-1255b-2-3p hsa-miR-4671-5p hsa-miR-20a-3p hsa-miR-6772-3p hsa-miR-101-5p hsa-miR-4654 hsa-miR-6862-5p hsa-miR-323b-5p hsa-miR-4651 hsa-miR-636 hsa-miR-3664-3p hsa-miR-1266-3p hsa-miR-659-3p hsa-miR-6803-3p hsa-miR-583 hsa-miR-145-5p hsa-miR-3622a-3p hsa-miR-876-5p hsa-miR-3663-3p
hsa-miR-506-3p hsa-miR-548au-3p hsa-miR-6864-3p hsa-miR-6818-5p hsa-miR-6798-3p hsa-miR-4522 hsa-miR-517c-3p hsa-miR-377-5p hsa-miR-9500 hsa-miR-548aq-5p hsa-miR-8485 hsa-miR-135a-5p hsa-miR-6502-5p hsa-miR-3164 hsa-miR-518f-5p hsa-miR-6857-3p hsa-miR-500b-3p hsa-miR-193b-3p hsa-miR-548ar-5p hsa-miR-1238-3p hsa-miR-4506 hsa-miR-4496 hsa-miR-4712-5p hsa-miR-4425 hsa-miR-532-5p
hsa-miR-1292-5p hsa-miR-3674 hsa-miR-490-3p hsa-miR-4762-3p hsa-miR-935 hsa-miR-1323 hsa-miR-4433a-5p hsa-miR-3659 hsa-miR-3150b-3p hsa-miR-1271-3p hsa-miR-8075 hsa-miR-4747-3p hsa-miR-922 hsa-miR-1268b hsa-miR-30d-5p hsa-miR-4721 hsa-miR-4659b-5p hsa-miR-4533 hsa-miR-518a-5p hsa-miR-6825-5p hsa-miR-887-5p hsa-miR-335-5p hsa-miR-548q hsa-miR-597-5p hsa-miR-6769b-3p
hsa-miR-661 hsa-miR-4719 hsa-miR-520a-5p hsa-miR-6762-3p hsa-miR-4715-3p hsa-miR-199a-3p hsa-miR-5586-5p hsa-miR-2277-3p hsa-miR-4633-3p hsa-miR-5581-3p hsa-miR-211-5p hsa-miR-572 hsa-miR-7152-3p hsa-miR-6819-3p hsa-miR-6882-3p hsa-miR-193a-3p hsa-miR-520c-3p hsa-miR-3667-3p hsa-miR-6793-3p hsa-miR-3665 hsa-miR-3912-3p hsa-miR-375-3p hsa-miR-4287 hsa-miR-4445-3p hsa-miR-455-5p
hsa-miR-140-5p hsa-miR-3163 hsa-miR-4536-5p hsa-miR-3616-3p hsa-miR-342-5p hsa-miR-6881-3p hsa-miR-493-3p hsa-miR-5093 hsa-miR-508-5p hsa-miR-7158-5p hsa-miR-15a-3p hsa-miR-6715a-3p hsa-miR-4475 hsa-miR-326 hsa-miR-4501 hsa-miR-6865-5p hsa-miR-345-5p hsa-miR-4741 hsa-miR-6882-5p hsa-miR-6720-3p hsa-miR-184 hsa-miR-6507-3p hsa-miR-548ay-3p hsa-miR-5584-5p hsa-miR-6512-5p
hsa-miR-3192-5p hsa-miR-5004-5p hsa-miR-4471 hsa-miR-2052 hsa-miR-24-1-5p hsa-miR-378c hsa-miR-1291 hsa-miR-30a-5p hsa-miR-3920 hsa-miR-4763-5p hsa-miR-485-3p hsa-miR-4738-5p hsa-miR-3940-5p hsa-miR-4716-5p hsa-miR-1228-5p hsa-miR-103b hsa-miR-612 hsa-miR-208b-5p hsa-miR-146a-5p hsa-miR-526b-5p hsa-miR-191-5p hsa-miR-4699-3p hsa-miR-449c-3p hsa-miR-4430 hsa-miR-8061
hsa-miR-122b-3p hsa-miR-1273c hsa-miR-2681-3p hsa-miR-4709-5p hsa-miR-3123 hsa-miR-6776-5p hsa-miR-126-5p hsa-miR-6803-5p hsa-miR-548au-5p hsa-miR-5088-5p hsa-miR-3189-3p hsa-miR-6765-3p hsa-miR-8074 hsa-miR-34a-5p hsa-miR-4433b-5p hsa-miR-4768-5p hsa-miR-6750-5p hsa-miR-4520-5p hsa-miR-520d-3p hsa-miR-6779-3p hsa-miR-632 hsa-miR-6716-5p hsa-miR-4677-3p hsa-miR-410-3p hsa-miR-532-3p
hsa-miR-3180 hsa-miR-21-5p hsa-miR-6779-5p hsa-miR-497-3p hsa-miR-3685 hsa-miR-6805-5p hsa-miR-4761-3p hsa-miR-4999-5p hsa-miR-3671 hsa-miR-3614-3p hsa-miR-130b-5p hsa-miR-106b-3p hsa-miR-7110-5p hsa-miR-4700-5p hsa-miR-1271-5p hsa-miR-5585-5p hsa-miR-376a-2-5p hsa-miR-548i hsa-miR-6824-5p hsa-miR-585-3p hsa-miR-181b-2-3p hsa-miR-4478 hsa-miR-4659a-3p hsa-miR-6893-3p hsa-miR-6796-5p
hsa-miR-520a-3p hsa-miR-5006-3p hsa-miR-767-3p hsa-miR-4706 hsa-miR-4524b-5p hsa-miR-770-5p hsa-miR-6509-3p hsa-miR-4455 hsa-miR-4489 hsa-miR-4448 hsa-miR-487a-3p hsa-miR-6739-5p hsa-miR-454-5p hsa-miR-525-5p hsa-miR-6859-3p hsa-miR-4711-3p hsa-miR-454-3p hsa-miR-365a-3p hsa-miR-1233-3p hsa-miR-6731-5p hsa-miR-550a-3p hsa-miR-16-2-3p hsa-miR-519b-3p hsa-miR-631 hsa-miR-4525
hsa-miR-99b-5p hsa-miR-592 hsa-miR-577 hsa-miR-7705 hsa-miR-4280 hsa-miR-4653-3p hsa-miR-4260 hsa-miR-6730-3p hsa-miR-638 hsa-miR-6841-3p hsa-miR-7160-3p hsa-miR-6133 hsa-miR-4502 hsa-miR-4658 hsa-miR-4778-3p hsa-miR-6827-3p hsa-miR-4259 hsa-miR-3663-5p hsa-miR-5008-5p hsa-miR-4493 hsa-miR-3682-5p hsa-miR-205-5p hsa-miR-4636 hsa-miR-24-2-5p hsa-miR-363-5p
hsa-miR-1185-5p hsa-miR-760 hsa-miR-6777-3p hsa-miR-216b-3p hsa-miR-3150b-5p hsa-miR-1909-3p hsa-miR-4327 hsa-miR-4769-5p hsa-miR-149-5p hsa-miR-4798-3p hsa-miR-5589-3p hsa-miR-1247-5p hsa-miR-518e-5p hsa-miR-4795-3p hsa-miR-9-3p hsa-miR-3125 hsa-miR-6787-5p hsa-miR-1284 hsa-miR-4279 hsa-miR-3621 hsa-miR-3187-5p hsa-miR-451b hsa-miR-6814-3p hsa-miR-3132 hsa-miR-6748-3p
hsa-miR-1233-5p hsa-miR-6074 hsa-miR-670-3p hsa-miR-4308 hsa-miR-5572 hsa-miR-4685-3p hsa-miR-548ay-5p hsa-miR-6789-5p hsa-miR-1307-3p hsa-miR-7157-5p hsa-miR-4708-5p hsa-miR-4282 hsa-miR-4457 hsa-miR-5187-3p hsa-miR-619-3p hsa-miR-744-3p hsa-miR-369-3p hsa-miR-34b-3p hsa-miR-3907 hsa-miR-548av-3p hsa-miR-193a-5p hsa-miR-890 hsa-miR-7854-3p hsa-miR-3201 hsa-miR-5590-3p
hsa-miR-6753-5p hsa-miR-331-5p hsa-miR-497-5p hsa-miR-3157-3p hsa-miR-5680 hsa-miR-633 hsa-miR-1236-3p hsa-miR-320d hsa-miR-1245b-3p hsa-miR-3180-5p hsa-miR-212-3p hsa-miR-3651 hsa-miR-4766-5p hsa-miR-194-5p hsa-let-7f-2-3p hsa-miR-4745-3p hsa-miR-449a hsa-miR-4512 hsa-miR-103a-3p hsa-miR-4661-3p hsa-miR-3911 hsa-miR-520f-3p hsa-miR-4646-3p hsa-miR-3194-3p hsa-miR-1913
hsa-miR-409-5p hsa-miR-133b hsa-miR-891a-5p hsa-miR-182-3p hsa-miR-6841-5p hsa-miR-6884-3p hsa-miR-369-5p hsa-miR-7110-3p hsa-miR-1321 hsa-miR-598-3p hsa-miR-3134 hsa-miR-6806-5p hsa-miR-3975 hsa-miR-1260a hsa-miR-4704-5p hsa-miR-3668 hsa-miR-3194-5p hsa-miR-3606-5p hsa-miR-512-5p hsa-miR-4733-5p hsa-miR-647 hsa-miR-3974 hsa-miR-6796-3p hsa-miR-425-5p hsa-miR-1256
hsa-miR-3652 hsa-miR-4498 hsa-miR-1227-5p hsa-miR-4660 hsa-miR-589-5p hsa-miR-6792-3p hsa-miR-448 hsa-miR-4266 hsa-miR-548ah-5p hsa-miR-10b-3p hsa-miR-424-5p hsa-miR-6870-3p hsa-miR-3167 hsa-miR-18b-5p hsa-miR-3682-3p hsa-miR-3611 hsa-miR-218-2-3p hsa-miR-4538 hsa-miR-4676-5p hsa-miR-524-5p hsa-miR-379-3p hsa-miR-18a-3p hsa-miR-548aj-5p hsa-miR-3914 hsa-miR-3121-3p
hsa-miR-3189-5p hsa-miR-6513-5p hsa-miR-136-5p hsa-miR-769-5p hsa-miR-545-5p hsa-miR-139-3p hsa-miR-3690 hsa-miR-146a-3p hsa-miR-4688 hsa-miR-5692b hsa-miR-4422 hsa-miR-100-5p hsa-miR-6499-5p hsa-miR-4514 hsa-miR-615-3p hsa-miR-3934-5p hsa-miR-2276-3p hsa-miR-3200-3p hsa-miR-374b-3p hsa-miR-6510-5p hsa-miR-516a-5p hsa-miR-4667-3p hsa-miR-202-5p hsa-miR-596 hsa-miR-4523
hsa-miR-4665-5p hsa-miR-4632-3p hsa-miR-196b-3p hsa-miR-766-3p hsa-miR-6503-5p hsa-miR-6818-3p hsa-miR-5589-5p hsa-miR-548ap-3p hsa-miR-4713-5p hsa-miR-664a-5p hsa-miR-135b-3p hsa-miR-507 hsa-miR-1245a hsa-miR-30a-3p hsa-miR-4536-3p hsa-miR-3176 hsa-miR-7977 hsa-miR-652-3p hsa-miR-4276 hsa-miR-6883-3p hsa-miR-6767-3p hsa-miR-4666b hsa-miR-484 hsa-miR-3670 hsa-miR-4673
hsa-miR-4675 hsa-miR-340-3p hsa-miR-4731-3p hsa-miR-3689b-3p hsa-miR-505-3p hsa-miR-339-3p hsa-miR-2276-5p hsa-miR-181d-3p hsa-miR-6715b-3p hsa-miR-597-3p hsa-miR-6817-5p hsa-miR-5708 hsa-miR-3976 hsa-miR-5583-5p hsa-miR-8079 hsa-miR-92b-5p hsa-miR-1269b hsa-miR-3613-5p hsa-miR-4703-5p hsa-miR-6847-3p hsa-miR-2115-3p hsa-miR-4487 hsa-miR-1292-3p hsa-miR-3196 hsa-let-7e-5p
hsa-miR-504-3p hsa-miR-6829-3p hsa-miR-509-5p hsa-miR-3149 hsa-miR-6867-5p hsa-miR-19b-2-5p hsa-miR-6792-5p hsa-miR-374c-5p hsa-miR-584-5p hsa-miR-7159-5p hsa-miR-383-3p hsa-miR-181a-3p hsa-miR-373-3p hsa-miR-29b-3p hsa-miR-6516-3p hsa-miR-17-5p hsa-miR-4307 hsa-miR-3162-5p hsa-miR-3619-5p hsa-miR-1281 hsa-miR-4321 hsa-miR-606 hsa-miR-8055 hsa-miR-106a-3p hsa-miR-1249-5p
hsa-miR-10a-5p hsa-miR-6770-5p hsa-miR-889-5p hsa-let-7i-5p hsa-miR-4720-5p hsa-miR-6165 hsa-miR-3978 hsa-miR-1304-5p hsa-miR-6516-5p hsa-miR-6828-5p hsa-miR-548s hsa-miR-363-3p hsa-miR-29b-2-5p hsa-miR-3942-3p hsa-miR-562 hsa-miR-6860 hsa-miR-8057 hsa-miR-4456 hsa-miR-191-3p hsa-miR-99a-3p hsa-miR-3944-5p hsa-miR-1269a hsa-miR-7161-3p hsa-miR-149-3p hsa-miR-3197
hsa-miR-6747-5p hsa-miR-6824-3p hsa-miR-302d-5p hsa-miR-181c-5p hsa-miR-6821-5p hsa-miR-1261 hsa-miR-6758-5p hsa-miR-548c-5p hsa-miR-3135b hsa-miR-4659b-3p hsa-miR-34b-5p hsa-miR-570-3p hsa-miR-378a-3p hsa-miR-29a-5p hsa-miR-100-3p hsa-miR-5571-5p hsa-miR-6735-3p hsa-miR-548aj-3p hsa-miR-6854-5p hsa-miR-3144-5p hsa-miR-1225-5p hsa-miR-3942-5p hsa-miR-6738-5p hsa-miR-4743-5p hsa-miR-604
hsa-miR-4680-3p hsa-miR-3919 hsa-miR-1306-5p hsa-miR-548az-3p hsa-miR-4637 hsa-miR-4801 hsa-miR-6866-5p hsa-miR-937-3p hsa-miR-4649-3p hsa-miR-4705 hsa-miR-20b-5p hsa-miR-7112-3p hsa-miR-6842-3p hsa-miR-888-5p hsa-miR-5583-3p hsa-miR-1911-3p hsa-miR-6853-3p hsa-miR-516a-3p hsa-miR-5701 hsa-miR-329-5p hsa-miR-548ak hsa-miR-6893-5p hsa-miR-4524a-5p hsa-miR-33a-5p hsa-miR-516b-5p
hsa-miR-4791 hsa-miR-511-3p hsa-miR-4313 hsa-miR-3127-3p hsa-miR-769-3p hsa-miR-132-5p hsa-miR-6068 hsa-miR-4330 hsa-miR-3145-3p hsa-miR-4252 hsa-miR-548a-5p hsa-miR-744-5p hsa-miR-455-3p hsa-miR-122b-5p hsa-miR-144-5p hsa-miR-3941 hsa-miR-3658 hsa-miR-2116-5p hsa-miR-542-5p hsa-miR-3188 hsa-miR-5571-3p hsa-miR-29c-3p hsa-miR-3925-5p hsa-miR-711 hsa-miR-4776-3p
hsa-miR-378b hsa-miR-1231 hsa-miR-421 hsa-miR-6800-5p hsa-miR-5010-3p hsa-miR-346 hsa-miR-6741-3p hsa-miR-6752-3p hsa-miR-548ap-5p hsa-miR-4709-3p hsa-miR-1275 hsa-miR-4511 hsa-miR-548z hsa-miR-3168 hsa-miR-6124 hsa-miR-7153-3p hsa-miR-3158-3p hsa-miR-4463 hsa-miR-1185-2-3p hsa-miR-1587 hsa-miR-4714-5p hsa-miR-4633-5p hsa-miR-601 hsa-miR-7108-3p hsa-miR-222-3p
hsa-miR-4318 hsa-miR-6811-5p hsa-miR-4644 hsa-miR-185-3p hsa-miR-1273h-5p hsa-miR-6808-3p hsa-miR-6776-3p hsa-miR-7162-5p hsa-miR-6887-5p hsa-miR-6809-5p hsa-miR-640 hsa-miR-5197-5p hsa-miR-4751 hsa-miR-4537 hsa-miR-889-3p hsa-miR-7158-3p hsa-miR-92a-1-5p hsa-miR-591 hsa-miR-4739 hsa-miR-7156-5p hsa-miR-6732-5p hsa-miR-5693 hsa-miR-4652-3p hsa-miR-4666a-3p hsa-miR-222-5p
hsa-miR-4443 hsa-miR-514b-5p hsa-miR-223-3p hsa-miR-6125 hsa-miR-4746-3p hsa-miR-320a-3p hsa-miR-5692a hsa-miR-3159 hsa-miR-4653-5p hsa-miR-548m hsa-miR-6764-3p hsa-miR-758-5p hsa-miR-608 hsa-miR-3714 hsa-miR-25-5p hsa-miR-7156-3p hsa-miR-6848-3p hsa-miR-3916 hsa-miR-548ab hsa-miR-1305 hsa-miR-6851-3p hsa-miR-4726-3p hsa-miR-5195-3p hsa-miR-589-3p hsa-miR-3148
hsa-miR-4710 hsa-miR-193b-5p hsa-miR-548ag hsa-miR-5699-5p hsa-miR-6777-5p hsa-miR-3912-5p hsa-miR-3200-5p hsa-miR-649 hsa-miR-6802-3p hsa-miR-4490 hsa-miR-138-2-3p hsa-miR-5009-3p hsa-miR-4256 hsa-miR-5009-5p hsa-miR-31-3p hsa-miR-338-3p hsa-miR-6874-5p hsa-miR-875-5p hsa-miR-4782-3p hsa-miR-6782-5p hsa-miR-7843-5p hsa-miR-4793-5p hsa-miR-8070 hsa-miR-1181 hsa-miR-6806-3p
hsa-miR-4445-5p hsa-miR-556-5p hsa-miR-204-5p hsa-miR-136-3p hsa-miR-5004-3p hsa-miR-216a-3p hsa-miR-486-3p hsa-miR-1251-3p hsa-let-7b-5p hsa-miR-433-5p hsa-miR-194-3p hsa-miR-8081 hsa-miR-1202 hsa-miR-6815-5p hsa-miR-7108-5p hsa-miR-7847-3p hsa-miR-657 hsa-miR-6859-5p hsa-miR-548an hsa-miR-30e-5p hsa-miR-517-5p hsa-miR-302c-3p hsa-miR-3619-3p hsa-miR-635 hsa-miR-195-3p
hsa-miR-6511b-5p hsa-miR-491-5p hsa-miR-668-3p hsa-miR-5088-3p hsa-miR-34a-3p hsa-miR-586 hsa-miR-7107-5p hsa-miR-410-5p hsa-miR-4325 hsa-miR-1972 hsa-miR-4319 hsa-miR-1294 hsa-miR-5691 hsa-miR-495-5p hsa-miR-3154 hsa-miR-6771-3p hsa-miR-6743-3p hsa-miR-6805-3p hsa-miR-4743-3p hsa-miR-99b-3p hsa-miR-4312 hsa-miR-1255b-5p hsa-miR-6813-5p hsa-miR-4524a-3p hsa-miR-1287-3p
hsa-miR-4270 hsa-miR-6856-3p hsa-miR-6075 hsa-miR-3127-5p hsa-miR-6082 hsa-miR-944 hsa-miR-7848-3p hsa-miR-299-3p hsa-miR-216b-5p hsa-miR-637 hsa-miR-568 hsa-miR-1278 hsa-miR-3173-5p hsa-miR-6781-3p hsa-miR-580-5p hsa-miR-5092 hsa-miR-510-5p hsa-miR-206 hsa-miR-642a-3p hsa-miR-6847-5p hsa-miR-466 hsa-miR-6742-3p hsa-miR-6784-3p hsa-miR-8065 hsa-miR-370-3p
hsa-miR-8069 hsa-miR-30c-2-3p hsa-miR-4255 hsa-miR-3662 hsa-miR-4663 hsa-miR-4752 hsa-miR-371a-3p hsa-miR-6775-5p hsa-miR-8063 hsa-miR-16-5p hsa-miR-4687-5p hsa-miR-30b-3p hsa-miR-519a-5p hsa-miR-936 hsa-miR-124-5p hsa-miR-7150 hsa-miR-5003-5p hsa-miR-7154-3p hsa-miR-422a hsa-miR-4748 hsa-miR-141-5p hsa-miR-26b-5p hsa-miR-762 hsa-miR-8076 hsa-miR-1244
hsa-miR-642b-3p hsa-miR-1324 hsa-miR-4799-3p hsa-miR-644a hsa-miR-4446-3p hsa-miR-4768-3p hsa-miR-624-3p hsa-miR-4786-5p hsa-miR-101-3p hsa-miR-125b-5p hsa-miR-3195 hsa-miR-3146 hsa-miR-5196-5p hsa-miR-4520-3p hsa-miR-5000-5p hsa-miR-519a-3p hsa-miR-19b-1-5p hsa-miR-3655 hsa-miR-4444 hsa-miR-200b-3p hsa-miR-4482-3p hsa-miR-4802-5p hsa-miR-550a-3-5p hsa-miR-548t-5p hsa-miR-8084
hsa-miR-4685-5p hsa-miR-298 hsa-miR-4469 hsa-miR-4692 hsa-miR-510-3p hsa-miR-1272 hsa-miR-548g-5p hsa-miR-6738-3p hsa-miR-4295 hsa-miR-148b-3p hsa-miR-548f-5p hsa-miR-4730 hsa-miR-499b-3p hsa-miR-522-5p hsa-miR-25-3p hsa-miR-4647 hsa-miR-3679-5p hsa-miR-1268a hsa-miR-6832-3p hsa-miR-381-5p hsa-miR-3138 hsa-miR-4698 hsa-miR-3617-3p hsa-miR-30c-1-3p hsa-miR-766-5p
hsa-miR-544a hsa-miR-5586-3p hsa-miR-6079 hsa-miR-1200 hsa-miR-7846-3p hsa-miR-6774-3p hsa-miR-6881-5p hsa-miR-4786-3p hsa-miR-378h hsa-miR-4682 hsa-miR-493-5p hsa-miR-527 hsa-miR-219b-3p hsa-miR-520f-5p hsa-miR-4780 hsa-miR-939-5p hsa-miR-21-3p hsa-miR-320e hsa-miR-548o-3p hsa-miR-6764-5p hsa-miR-761 hsa-miR-8054 hsa-miR-142-3p hsa-miR-3119 hsa-miR-4500
hsa-miR-938 hsa-miR-381-3p hsa-miR-302b-3p hsa-miR-203b-3p hsa-miR-641 hsa-miR-503-5p hsa-miR-92b-3p hsa-miR-3692-3p hsa-miR-4323 hsa-miR-7109-5p hsa-miR-6884-5p hsa-miR-1208 hsa-miR-576-3p hsa-miR-302f hsa-miR-6785-5p hsa-miR-545-3p hsa-miR-891b hsa-miR-489-3p hsa-miR-4771 hsa-miR-382-5p hsa-miR-548av-5p hsa-miR-33a-3p hsa-miR-5694 hsa-miR-5590-5p hsa-miR-6846-5p
hsa-miR-549a-3p hsa-miR-548ao-3p hsa-miR-1178-5p hsa-miR-521 hsa-miR-3143 hsa-miR-210-5p hsa-miR-6798-5p hsa-miR-4428 hsa-miR-4681 hsa-miR-4727-3p hsa-miR-4714-3p hsa-miR-1184 hsa-miR-328-3p hsa-miR-6083 hsa-miR-3142 hsa-miR-6808-5p hsa-miR-450a-1-3p hsa-miR-626 hsa-miR-4753-3p hsa-miR-4772-3p hsa-miR-664a-3p hsa-miR-328-5p hsa-miR-6800-3p hsa-miR-646 hsa-miR-4299
hsa-miR-3939 hsa-miR-593-5p hsa-miR-4735-3p hsa-miR-6863 hsa-miR-4510 hsa-miR-6775-3p hsa-miR-6887-3p hsa-miR-548aw hsa-miR-8068 hsa-miR-7706 hsa-miR-6765-5p hsa-miR-7-1-3p hsa-miR-6784-5p hsa-miR-1243 hsa-miR-5685 hsa-miR-6871-5p hsa-miR-6811-3p hsa-miR-96-3p hsa-miR-887-3p hsa-miR-5189-5p hsa-miR-4314 hsa-miR-33b-5p hsa-miR-4757-5p hsa-miR-3183 hsa-miR-1199-3p
hsa-miR-4770 hsa-miR-1468-3p hsa-miR-1908-5p hsa-miR-505-5p hsa-miR-582-5p hsa-miR-4447 hsa-miR-299-5p hsa-miR-4638-3p hsa-miR-623 hsa-miR-6799-3p hsa-miR-1-5p hsa-miR-4777-3p hsa-miR-1226-3p hsa-miR-629-3p hsa-miR-499a-3p hsa-miR-2117 hsa-miR-4634 hsa-miR-548n hsa-miR-3618 hsa-miR-4483 hsa-miR-5698 hsa-miR-5192 hsa-miR-6126 hsa-miR-6840-5p hsa-miR-4462
hsa-miR-6869-5p hsa-miR-576-5p hsa-miR-4481 hsa-miR-564 hsa-miR-7162-3p hsa-miR-6722-3p hsa-miR-27b-3p hsa-miR-4790-3p hsa-miR-6875-3p hsa-miR-23c hsa-miR-6793-5p hsa-miR-6781-5p hsa-miR-7113-5p hsa-miR-5588-3p hsa-miR-380-5p hsa-miR-449b-3p hsa-miR-411-5p hsa-miR-1276 hsa-miR-4769-3p hsa-miR-518c-5p hsa-miR-3120-5p hsa-miR-548l hsa-miR-4761-5p hsa-miR-6771-5p hsa-miR-6879-5p
hsa-miR-7111-3p hsa-miR-6071 hsa-miR-6767-5p hsa-miR-5580-5p hsa-miR-376b-5p hsa-miR-513c-5p hsa-miR-574-3p hsa-miR-1245b-5p hsa-miR-3128 hsa-miR-181a-5p hsa-miR-548aq-3p hsa-miR-4328 hsa-miR-4648 hsa-miR-5186 hsa-miR-3650 hsa-miR-2467-5p hsa-miR-3910 hsa-miR-199a-5p hsa-miR-3153 hsa-miR-337-3p hsa-miR-31-5p hsa-miR-1237-5p hsa-miR-142-5p hsa-miR-6819-5p hsa-miR-6132
hsa-miR-429 hsa-miR-302a-3p hsa-miR-154-5p hsa-miR-1909-5p hsa-miR-624-5p hsa-miR-5090 hsa-miR-642a-5p hsa-miR-7850-5p hsa-miR-548h-5p hsa-miR-3692-5p hsa-miR-4724-5p hsa-miR-6880-5p hsa-miR-362-3p hsa-miR-8087 hsa-miR-3065-5p hsa-miR-371b-5p hsa-miR-4744 hsa-miR-155-5p hsa-miR-3115 hsa-miR-19b-3p hsa-miR-501-5p hsa-miR-5682 hsa-miR-3117-3p hsa-miR-139-5p hsa-miR-378g
hsa-miR-4488 hsa-miR-4453 hsa-miR-1229-5p hsa-miR-6872-3p hsa-miR-660-5p hsa-miR-670-5p hsa-miR-8083 hsa-let-7i-3p hsa-miR-6876-3p hsa-miR-4520-2-3p hsa-miR-4713-3p hsa-miR-3909 hsa-miR-423-5p hsa-miR-1203 hsa-miR-4802-3p hsa-miR-6861-3p hsa-miR-6820-5p hsa-miR-1180-5p hsa-miR-3689f hsa-miR-4262 hsa-miR-4999-3p hsa-miR-548aa hsa-miR-1204 hsa-miR-1287-5p hsa-miR-6719-3p
hsa-miR-15b-3p hsa-miR-548h-3p hsa-miR-4486 hsa-miR-503-3p hsa-miR-4632-5p hsa-miR-302d-3p hsa-miR-3609 hsa-miR-924 hsa-miR-3173-3p hsa-miR-143-3p hsa-miR-1179 hsa-miR-6826-3p hsa-miR-30d-3p hsa-miR-4686 hsa-miR-6845-5p hsa-miR-137-3p hsa-miR-6783-5p hsa-miR-6878-5p hsa-miR-323a-3p hsa-miR-6854-3p hsa-miR-651-3p hsa-miR-526a-5p hsa-miR-6740-5p hsa-miR-543 hsa-miR-518f-3p
hsa-miR-1914-5p hsa-miR-891a-3p hsa-miR-6744-5p hsa-miR-6730-5p hsa-miR-8080 hsa-miR-1258 hsa-miR-4436a hsa-miR-4423-5p hsa-miR-7856-5p hsa-miR-3529-3p hsa-miR-4711-5p hsa-miR-138-5p hsa-miR-7107-3p hsa-miR-3190-5p hsa-miR-152-5p hsa-miR-6757-5p hsa-miR-4322 hsa-miR-634 hsa-miR-6086 hsa-miR-378i hsa-miR-5587-5p hsa-miR-6741-5p hsa-miR-4251 hsa-miR-325 hsa-miR-6734-5p
hsa-miR-4292 hsa-miR-541-3p hsa-miR-5692c hsa-miR-548a-3p hsa-miR-4740-5p hsa-miR-8077 hsa-miR-3683 hsa-miR-4421 hsa-miR-4516 hsa-miR-6820-3p hsa-miR-127-5p hsa-miR-221-3p hsa-miR-324-3p hsa-miR-6834-3p hsa-miR-6501-5p hsa-miR-3199 hsa-miR-506-5p hsa-miR-3152-5p hsa-miR-6780a-5p hsa-miR-4687-3p hsa-miR-556-3p hsa-miR-1205 hsa-miR-607 hsa-miR-645 hsa-miR-6510-3p
hsa-miR-208b-3p hsa-miR-3136-5p hsa-miR-4479 hsa-miR-6501-3p hsa-miR-548bb-3p hsa-miR-8089 hsa-miR-4474-3p hsa-miR-6794-3p hsa-miR-1301-5p hsa-miR-4518 hsa-miR-3686 hsa-miR-1910-3p hsa-miR-3160-5p hsa-miR-6785-3p hsa-miR-4297 hsa-miR-3129-5p hsa-miR-548e-5p hsa-miR-552-5p hsa-miR-370-5p hsa-miR-144-3p hsa-miR-1910-5p hsa-miR-4772-5p hsa-miR-198 hsa-miR-2116-3p hsa-miR-130a-3p
hsa-miR-6892-5p hsa-miR-449c-5p hsa-miR-182-5p hsa-miR-301b-3p hsa-miR-4458 hsa-miR-127-3p hsa-miR-571 hsa-miR-372-3p hsa-miR-324-5p hsa-miR-4773 hsa-miR-4641 hsa-miR-6750-3p hsa-miR-8072 hsa-miR-3667-5p hsa-miR-6508-3p hsa-miR-665 hsa-miR-4745-5p hsa-miR-6843-3p hsa-miR-196a-3p hsa-miR-3156-5p hsa-miR-3074-3p hsa-miR-4728-3p hsa-miR-1343-5p hsa-miR-15b-5p hsa-miR-5008-3p
hsa-miR-3202 hsa-miR-128-1-5p hsa-miR-7114-5p hsa-miR-587 hsa-miR-567 hsa-miR-424-3p hsa-miR-7111-5p hsa-miR-376b-3p hsa-miR-486-5p hsa-miR-6807-5p hsa-miR-6088 hsa-miR-4794 hsa-miR-1226-5p hsa-miR-6766-5p hsa-miR-3924 hsa-miR-5579-3p hsa-miR-6078 hsa-miR-582-3p hsa-miR-5689 hsa-miR-6850-3p hsa-miR-1247-3p hsa-miR-590-5p hsa-miR-942-3p hsa-miR-548ax hsa-miR-494-5p
hsa-miR-4286 hsa-miR-128-3p hsa-miR-892c-3p hsa-miR-1825 hsa-miR-3664-5p hsa-miR-6826-5p hsa-miR-581 hsa-miR-6736-3p hsa-miR-559 hsa-miR-33b-3p hsa-miR-518a-3p hsa-miR-874-3p hsa-miR-200b-5p hsa-miR-892c-5p hsa-miR-6070 hsa-miR-372-5p hsa-miR-6879-3p hsa-let-7g-3p hsa-miR-2054 hsa-miR-509-3-5p hsa-miR-6858-5p hsa-miR-1290 hsa-miR-6885-5p hsa-miR-614 hsa-miR-6761-5p
hsa-miR-3147 hsa-miR-5588-5p hsa-miR-3140-5p hsa-miR-4530 hsa-miR-6731-3p hsa-miR-3186-3p hsa-miR-6836-5p hsa-miR-4684-3p hsa-miR-6509-5p hsa-miR-214-3p hsa-miR-1207-3p hsa-miR-1185-1-3p hsa-miR-4753-5p hsa-miR-517b-3p hsa-miR-3139 hsa-miR-6504-3p hsa-miR-6790-5p hsa-miR-3681-5p hsa-miR-4531 hsa-miR-27b-5p hsa-miR-146b-3p hsa-miR-197-5p hsa-miR-653-5p hsa-miR-617 hsa-miR-6507-5p
